Organism: Homo sapiens
Source: Enrichr library ARCHS4 TFs Coexp
Set type: genes whose expression correlates most with the named gene across public RNA-seq samples
Resource: http://amp.pharm.mssm.edu/archs4

Genes (299):
ABHD15, ABRAXAS1, AC009120.8, AC010287.1, AC010886.2, AC012454.4, AC016712.1, AC017080.1, AC017081.1, AC017081.3, AC073065.3, AC093107.7, AC110926.4, AC111200.2, AC156455.2, ADAM3A, AL049794.1, AL365202.1, AL596220.1, AL645728.1, AL928654.7, ALOX12P2, AMD1P4, ANKRD16, AP000797.1,
AP006285.1, AP006285.2, AP4S1, APOOL, ASB18, ATF7IP, ATG10, BNIP3P28, BTBD7P1, C12orf60, C1orf167, C2orf92, C4orf36, C5AR2, C8orf44-SGK3, C9orf85, CA5A, CATIP, CATSPER2, CCDC57, CCNB3P1, CDHR4, CEACAM22P, CEP76, CFAP92,
CH507-9B2.9, CHRM5, CHST12, CMB9-22P13.1, CNBD2, COX18, CRPPA, CRX, CSTL1, CTA-276O3.4, CTB-134H23.3, CTD-2290C23.1, CTD-2521M24.4, CTD-2666L21.3, CTSLP2, CYP27C1, DLEU1, DMC1, DNAAF10, DRC8, EEF1A1P11, EEF1A1P19, EFCAB11, EIF3E, EIF4A1P12,
F2RL3, FAAP24, FAM221A, FAM9B, FBXL18, FBXO27, FRMPD3, GEMIN6, GMPSP1, GNB5, GSTT4, GTF2IRD2, HAP1, HAUS3, HCAR1, HMGB1P39, HMGN1P10, HNRNPA1L3, HSCB, HYKK, IDO2, IGHVII-20-3, IHO1, IL40, IZUMO2,
KB-1980E6.2, KCNA7, KCNG4, KIF6, LA16C-431H6.6, LCN15, LDHBP1, LIAS, LINC03042, LRMDA, LRRC36, LRRC37A7P, LRRC75A, LYPD5, MAS1, METTL18, MILR1, MKRN9P, MLLT10P2, MORN3, MPLKIP, MRLN, MRPL57, MRS2, MTCO1P25,
MTFMT, MYBL1, MYO15A, NACAP5, NANOG, NAP1L4P3, NEK5, NFIL3, NPFFR1, NPIPB1P, OLA1P3, OR7D2, P2RX5-TAX1BP3, PAN3, PCDHA9, PCDHB1, PDCD6IPP2, PDE4C, PDZD7, PGBD4P1, PIGBOS1, PIGX, PKD1L2, PMFBP1, POLN,
POLR2J4, PPIG, PRSS27, RBM48, RHBG, RP1-164F3.8, RP11-111M22.2, RP11-133K1.1, RP11-1348G14.1, RP11-137J7.3, RP11-151H2.3, RP11-153M7.3, RP11-154D6.2, RP11-156G14.6, RP11-15G8.1, RP11-208P4.1, RP11-214O14.1, RP11-218F4.2, RP11-231P20.2, RP11-254B13.4, RP11-269M20.1, RP11-270M14.1, RP11-2I17.1, RP11-307A17.2, RP11-349N19.2,
RP11-373E16.1, RP11-478C6.4, RP11-566K19.12, RP11-570G20.1, RP11-570L14.1, RP11-586D19.1, RP11-58E21.1, RP11-597G23.1, RP11-606M12.1, RP11-613H2.2, RP11-619A10.1, RP11-64C12.3, RP11-778D9.4, RP11-85G20.1, RP11-89K11.1, RP11-90H3.2, RP3-393E18.1, RP3-499B10.3, RP4-631H13.6, RP5-1000K24.2, RPL12P13, RPL15P1, RPL21P8, RPL23AP12, RPL23AP53,
RPL23AP65, RPL23AP94, RPL23AP97, RPL31P28, RPL31P63, RPL36AP15, RPL36AP43, RPL3P1, RPL3P2, RPL3P7, RPL5P12, RPL5P26, RPL7AP28, RPL7AP31, RPL7AP33, RPL7P23, RPL7P33, RPL7P47, RPL7P51, RPLP0P6, RPS10P20, RPS12P26, RPS18P12, RPS29, RPS3AP47,
RPS3AP49, RPS3AP5, RPS4XP1, RPS6P20, RPS7P10, RPS7P13, RPSAP4, RPSAP61, SENP7, SHE, SIGLEC11, SLC10A5, SLC25A16, SLC35E3, SLC36A2, SLC52A1, STAG3L2, SUZ12P1, SWSAP1, TAPBP, TAS2R4, TM7SF3, TMC7, TMEM105, TMEM116,
TMEM213, TMEM68, TRIM73, TSLIG3C, TSPAN10, TVP23C, UBASH3A, UBE2I, UBE2Q2P2, UQCRHL, USHBP1, VENTX, WDR83, WFDC1, YTHDC1, YWHAQP5, ZBTB25, ZBTB8A, ZBTB8B, ZNF100, ZNF157, ZNF169, ZNF382, ZNF383, ZNF396,
ZNF416, ZNF431, ZNF486, ZNF506, ZNF527, ZNF583, ZNF626, ZNF665, ZNF674, ZNF675, ZNF713, ZNF716, ZNF726, ZNF788P, ZNF793, ZNF8, ZNF829, ZNF835, ZNF85, ZNF891, ZNF969P, ZNF99, ZSWIM7, ZYG11A

Gene set: ZNF257 human tf ARCHS4 coexpression
